CIB3 (Homo sapiens): relations recorded in MSigDB transcription factor motif sets

CIB3 has its expression controlled by CUX1; PBX1; POU3F2.